# Bladder Exstrophy and Epispadias Complex

Organism: Homo sapiens
Source: DisGeNET, all sources
Class: Disease or Syndrome

Score 0.1 to 0.3 (1):
WNT3

Score below 0.1, mostly text-mined (7):
- OTX1 (orthodenticle homeobox 1)
- RPE65 (retinoid isomerohydrolase RPE65)
- TNF (tumor necrosis factor)
- UVRAG (UV radiation resistance associated)
- TP63 (tumor protein p63)
- CKAP4 (cytoskeleton associated protein 4)
- PERP (p53 apoptosis effector related to PMP22)

UMLS: C1838703
